production of small RNA involved in gene silencing by RNA (GO:0070918)
Drosophila melanogaster, FlyEnrichr library GO Biological Process GeneRIF

Set type: genes linked to the term through PubMed papers that mention both

Genes (12):
- AGO3 (Argonaute 3)
- aub (aubergine)
- Cbp80 (cap binding protein 80)
- cuff (cutoff)
- CycJ (Cyclin J)
- Dcp-1 (Death caspase-1)
- kni (knirps)
- Pc (Polycomb)
- piwi (P-element induced wimpy testis)
- rhi (rhino)
- vvl (ventral veins lacking)
- wge (winged eye)
